GO term: MIM complex
Species: Schizosaccharomyces pombe
Database: Gene Ontology annotations
Description: A protein complex located in the mitochondrial outer membrane that functions as an insertase, mediating the insertion of alpha-helical proteins from the cytosol into the outer membrane. Client proteins are usually single- and multi-span proteins that include components of the TOM complex.
Identifier: GO:0140595
Synonyms: mitochondrial outer import machinery
Parent terms: is a outer mitochondrial membrane protein complex
Aspect: cellular component
Evidence codes: IBA biological aspect of ancestor; IPI physical interaction

Genes annotated directly (2):
- mim2 (protein mim2): part of, IPI with tom70 PMID:33138913; IBA
- mim1 (MIM complex subunit Mim1): part of, IPI with tom70 PMID:33138913
